# procollagen-proline dioxygenase activity

Organism: Homo sapiens
Source: Harmonizome dataset GO Molecular Function Annotations 2025
Set type: molecular function
Association: gene-molecular function associations from curated gene annotations
Measurement: association by literature curation

Catalysis of the reaction: procollagen L-proline + 2-oxoglutarate + O2 = procollagen trans-hydroxy-L-proline + succinate + CO2. (Gene Ontology, GO_0019798)

Genes (8):
P4HA1, P3H3, P4HA2, P4HB, P4HTM, P4HA3, P3H1, P3H2

Link: http://amigo.geneontology.org/amigo/term/GO:0019798
